Set: PARIETAL FORAMINA
Species: Homo sapiens
Database: Enrichr library DisGeNET
Set type: genes associated with a disease
Resource: https://www.disgenet.org

Genes (9):
- ALX4 (ALX homeobox 4)
- PRDM5 (PR/SET domain 5)
- EXT2 (exostosin glycosyltransferase 2)
- SCN4A (sodium voltage-gated channel alpha subunit 4)
- MSX2 (msh homeobox 2)
- QTRT1 (queuine tRNA-ribosyltransferase catalytic subunit 1)
- USP14 (ubiquitin specific peptidase 14)
- UGT8 (UDP glycosyltransferase 8)
- ALX3 (ALX homeobox 3)
